Organism: Homo sapiens
Source: miEAA, NPInter mature

microRNAs (1):
- hsa-miR-877-3p

microRNA set: PI4K2A
